Gene set: OCIMY5 (part 1 of 2)
Species: Homo sapiens
Database: Harmonizome dataset CCLE Cell Line Gene CNV Profiles
Description: cell line derived from haematopoietic and lymphoid tissue (Cancer Cell Line Encyclopedia)
Set type: cell line
Association: gene-cell line associations by copy number variation of gene across cell lines
Measurement: copy number variation by microarray

High copy number (1039):
PPP3CA, UNC5C, SLC25A31, HSPA4L, PCNAP1, ANKRD50, MIR3684, EDIL3, BANK1, LARP1B, ABHD18, FAT4, LOC100507053, ADH6, ADH5, ADH4, GPRIN3, PPP3CA-DT, PLK4, ADH1C, ADH1B, ADH1A, INTU, PDLIM5, MIR2054,
RAP1GDS1, STPG2, PGRMC2, METAP1, MFSD8, JADE1, EIF4E, FAM13A, BMPR1B, SNORD73A, RPS3A, SH3D19, TBCEL, ITPRID1, PPP1R17, PDE1C, TKTL2, NPY5R, NPY1R, TMA16, SMIM31, TECTA, ABCE1, ANAPC10, OTUD4,
TTC29, MIR548T, NFKB1, MANBA, SLC39A8, HHIP, HHIP-AS1, ZC3H14, RIT2, KC6, SIDT2, TAGLN, LOC100652768, PCSK7, FXYD6, FXYD2, FXYD6-FXYD2, RNF214, TMPRSS13, APOA5, CEP164, APOC3, APOA1, SIK3-IT1, BACE1-AS,
APOA4, BACE1, NAF1, PDHA2, AKAP13, MIR548G, TSPAN5, PCDH18, FIGNL1, IKZF1, DDC-AS1, DDC, THY1, C1QTNF5, RNF26, MFRP, USP2-AS1, USP2, MCAM, NECTIN1, SLC7A11, NOCT, LINC00499, SYT4, ANP32CP,
DSCAML1, TTC12, ANKK1, NCAM1-AS1, MIR4301, DRD2, MGARP, NDUFC1, ELF2, CFAP97, SLED1, LINC01093, SLC25A4, HELT, LOC728175, ACSL1, MIR3945, LOC731424, CASP3, CENPU, TBC1D9, SPATC1L, FTCD, COL6A1, ELMOD2,
UCP1, COL6A2, LINC00616, SLC7A11-AS1, GRIK4, UFSP2, LRP2BP, ANKRD37, PDLIM3, CFAP96, CCDC110, IL15, SMAD1, SMARCA5, GUSBP5, FREM3, GYPE, GYPB, EDNRA, MIR4799, TMEM184C, LINC00290, LSS, MCM3AP, MCM3AP-AS1,
STOX2, SORBS2, EML5, PTPN21, LOC100129027, PIK3C3, INPP4B, SCN4B, ATP5MG, UBE4A, CD3G, CD3D, CD3E, JAML, MPZL2, SCN2B, MPZL3, BUD13, BCL9L, ZPR1, CXCR5, UPK2, MIR4492, RPL23AP64, CBL,
MIR3656, TRAPPC4, RPS25, SLC37A4, HYOU1, HMBS, H2AX, C2CD2L, HINFP, DPAGT1, DRC12, VPS11, NLRX1, ABCG4, NHERF4, TRIM29, GRB10, PAFAH1B2, IRF2, SIK3, NCAM1, LINC01630, TREH, PHLDB1, DDX6,
IFT46, ARCN1, GK3, MSMO1, MIR578, TRIM61, TRIM60, TMEM192, FAM218A, APELA, GYPA, DPY19L2P1, MEX3C, TLCD5, POU2F3, LOC649133, ARHGEF12, USP38, MARCHF1, PRMT9, SNX25, MIR4319, HAUS1, ARK2N, ATP5F1A,
ARK2C, ELOA3BP, ELOA2, ELOA3DP, ELOA3P, SETBP1, KATNAL2, PIAS2, HDHD2, IER3IP1, LOXHD1, ARHGAP10, LINC00907, NOAZFP, RNF150, TRAPPC11, CLDN22, CLDN24, RWDD4, LOC389247, ING2, CDKN2AIP, WWC2-AS2, CIBAR1P2, WWC2,
DCTD, LOC100131626, PTTG1IP, UBE2G2, SUMO3, SSR4P1, KRTAP10-12, KRTAP10-7, PICSAR, LINC00163, KRTAP12-3, KRTAP12-4, KRTAP10-9, KRTAP10-11, KRTAP10-8, KRTAP10-5, KRTAP10-4, KRTAP12-1, KRTAP12-2, LRRC3, LRRC3-DT, KRTAP10-3, KRTAP10-2, KRTAP10-1, TSPEAR-AS2,
MGC45800, MIR1305, SCN4A, UNC79, NOL4, COBL, MIR550A2, MIR550B2, LINC00997, ZNRF2P1, LOC100505474, LSM5, LOC100130673, AVL9, DPY19L1P1, KRTAP10-10, TPGS2, TXNL1, TMEM25, TTC36, ZBTB7C, CFAP53, CXXC1, MBD1, MIR4320,
SNORD58A, SNORD58C, SNORD58B, RPL17, MIR1539, SKA1, MAPK4, C18orf32, ACAA2, RPL17-C18orf32, SCARNA17, MRO, MYO5B, ME2, LIPG, SMAD2, ELAC1, MIR4743, MIR4744, SMAD7, DYM, DCC, CTIF, FOXR1, CENATAC,
PCBP3, NPSR1-AS1, NPSR1, ENPP6, LOC401324, DPY19L1, TBX20, OAF, CELF4, TENM3, TIGD2, SNORA37, MBD2, C18orf54, POLI, STARD6, RP9, CCDC68, RAB27B, DYNAP, MIR4529, TCF4, IL10RA, TMPRSS4, MIR302F,
GAREM1, HSP90AA4P, TRPM2, ITGB2, ITGB2-AS1, LINC01547, SLX9, KRTAP10-6, ADARB1, POFUT2, LOC642852, NT5C3A, KBTBD2, RP9P, ZFP42, RPS6KB1, UPRT, ZNF397, ZSCAN30, ZNF271P, ZNF24, ZNF396, INO80C, WDR7, HSF5,
RNF43, SEPTIN4, MTMR4, KMT2A, ST8SIA5, TRIML2, TRIML1, CPE, KLHL2, DTNA, MIR4318, MIR5583-2, MIR5583-1, COL18A1-AS1, COL18A1-AS2, SLC14A1, MIR3975, MEP1B, C18ORF21, WBP11P1, SMIM35, RNF125, SLC14A2, RNF138, TTR,
KIAA1328, TRAPPC8, B4GALT6, SLC25A52, GALNT1, DSG1, DSG2, LOC100652770, FRG1, HSP90AB3P, MIR744, MAP2K4, SLC39A6, ELP2, DUX4L4, BMPER, ASXL3, TSPEAR, MIR21, LOC100131655, LINC00908, ZNF516, MAPRE2, LINC00670, FHOD3,
VWC2, VMP1, SMARCAD1, HPGDS, SS18, DSC1, DSC2, BLID, PSMA8, LOC339298, AQP4-AS1, DSC3, SIGLEC15, PSTPIP2, EPG5, DSG3, MIR125B1, MIR100HG, MIR187, AQP4, ATOH1, ABCG2, PKD2, MOCOS, SPP1,
BBS9, SORL1, FKBP9, DSG4, PCAT18, MIR4276, HPGD, HMGB2, SAP30, HAND2, HAND2-AS1, SCRG1, KCTD1, CEP44, FBXO8, GALNT7, HERC5, HERC6, PYURF, PIGY, TUBD1, ELAC2, TEX14, RAD51C, ARHGAP44,
GALR1, MYOCD, ZNF236, ADAM29, GAB1, ZPBP, SPMIP7, CBLN2, PPM1K, TAF4B, NUDT6, MBP, CHST9, LOC100505776, FRG2, ZNF521, FSTL5, SERPINB8, LINC00305, SERPINB2, HMSD, SERPINB10, LOC400654, KLHL14, LOC284294,
CDH2, GLRA3, SC5D, PPM1E, SMIM21, TMX3, TSHZ1, PTGR3, CD226, SOCS6, RTTN, FAM13A-AS1, HS3ST3A1, FBXO15, C18orf63, TIMM21, LOC400655, HERC3, NAP1L5, MIR924HG, LOC100505817, SMG8, SKA2, MIR454, MIR301A,
PRR11, SPATA4, SPCS3, LINC01091, SPRY1, DIPK1C, SNCA-AS1, SNCA, CYB5A, DOK6, USO1, CXCL11, CXCL10, CXCL9, CDKL2, G3BP2, DSEL, SDAD1, NAAA, CNDP1, ZNF407-AS1, CNDP2, ZNF407, GDPD1, YPEL2,
MIR4729, PTRH2, DHX40, CCDC102B, AGA, NEIL3, ASB5, SERPINB7, WDR17, RPRD1A, FAT1, MIR548AV, MIR5011, PPEF2, NETO1, SCOC-AS1, SCOC, CLGN, LOC100505549, CLTC, SERPINB5, SERPINB13, SERPINB12, SERPINB4, VPS4B,
KDSR, ZCCHC2, PHLPP1, TNFRSF11A, CDH7, VEGFC, SERPINB11, TLR3, CCDC178, MIR3591, MIR122, SLC19A1, MMRN1, MGST2, RAB33B, SETD7, LOC100506122, BOD1L2, FECH, ONECUT2, NARS1, ST8SIA3, LINC-ROR, CDH19, RELCH,
AADAT, ALPK2, ZNF532, LINC01060, LOC643542, CDH20, NAA15, PMAIP1, HSP90AA6P, OACYLP, MTNR1A, FLJ38576, PIGN, BCL2, TRIM37, RNF152, HPF1, CLCN3, PRIMPOL, LMAN1, CPLX4, RAX, CCBE1, MALT1, F11,
MC4R, GPM6A, MFAP3L, LOC100506085, CLBA1, CDCA4, NEDD4L, KLKB1, CYP4V2, SEC11C, GRP, AFG2A, F11-AS1, POLRMT, HCN2, RNF126, FGF22, BSG, EXD3, LOC339975, GPR132, NUDT14, PLD4, AHNAK2, CEP170B,
BTBD6, GZMM, CDC34, PRSS57, FSTL3, JAG2, MIR548AI, C2CD4C, MISP, PALM, SHC2, FLJ36777, GRPEL1, TADA2B, LOC100129931, CFAP184, MIR4454, TBC1D14, SV2C, PACS2, DMRTA1, CRIP1, CRIP2, TEDC1, MTA1,
ANXA10, CNN2, DDX60L, FAM149A, BRF1, GRIN3B, TMEM259, LINC01239, CA10, WDR18, MAML3, SMAD4, MIR378D1, SERPINB3, TEX22, LOC285484, WFS1, JAKMIP1, PLPP2, DDX60, MIR4745, PTBP1, MIR3187, PLPPR3, ABCA7,
LINC01587, EVC2, CYTL1, MSX1, CFD, ELANE, PRTN3, AZU1, MRFAP1L1, BLOC1S4, S100P, EVC, MIER2, NSG1, LYAR, TMEM128, ZBTB49, STX18, MAN2B2, MRFAP1, LOC93622, STX18-AS1, ARID3A, TPGS1, LOC100133461,
CDKN2B-AS1, KISS1R, CIMAP1D, MADCAM1, APBA1, TMEM121, ADRA2C, OTOP1, CRMP1, PPP2R2C, COL18A1, CFAP99, R3HDM4, RNF4, KIAA0232, RTN4RL1, MED16, EHD3, XDH, LRPAP1, CAPN13, SLC75A1, NOP14-AS1, NOP14, ADD1,
HTT-AS, GRK4, TRMT61B, CEP170, HGFAC, MXD4, HAUS3, MIR4800, ZFYVE28, LOC439994, LINC00955, FAM86EP, TNIP2, GPIHBP1, ATP8B1, DBIL5P, MRM3, GEMIN4, TLCD3A, MTAP, TMED11P, RNF212, LOC653486, CAPN14, CTBP1-DT,
LOC100130872, GALNT14, CTBP1, MSANTD1, SORCS2, SH3BP2, FAM193A, HTT, LOC100505716, FOSL2, TMEM175, DOK7, GAK, SPON2, MIR3183, LOC100506388, CDRT15P1, IDUA, COX10-DT, LY6E, MIR22HG, TLCD2, MIR22, LY6S-AS1, DGKQ,
PPP1CB, TIMM22, SCARF1, PRPF8, RILP, MYO1C, MIR4263, PCARE, BABAM2-AS1, UVSSA, DPY30, LIAT1, CRIPAK, BHLHA9, NLRC4, YIPF4, SLC30A6, SRD5A2, MIR4765, DNMT3A, SPDYA, LOC100271832, CLIP4, ADGRB1, NT5C1B,
RDH14, NT5C1B-RDH14, PIGG, ATP5ME, JRK, DOC2B, LYPD2, SLURP1, THEM6, RPH3AL, SERPINF1, MSGN1, ARC, FGFRL1, SLC26A1, SERPINF2, GML, CYP11B1, PSCA, LOC100288181, LY6K, WDR81, CYP11B2, LY6E-DT, ZNF721,
PLB1, SLC43A2, CCDC121, CRK, SPAST, PTP4A3, MROH5, LOC645949, KCNS3, MSI2, TRARG1, RBKS, MRPL33, SUPT7L, RASGRP3, ZNF141, MIR1301, ZNF876P, OSR1, MIR4757, GTF3C2-AS1, TOGARAM2, EIF2B4, RFLNB, SLC35F6,
CENPA, LBH, ASPNAT, TTC27, MAEA, PCGF3, MYL5, SLC49A3, PDE6B, RAD51AP2, SMC6, VSNL1, GEN1, YPEL5, PYCR3, TIGD5, LY6H, FAM135B, GPR20, LINC01300, GPN1, YWHAE, LETM1, TYRO3P, GSDMD,
TMEM129, SLBP, FAM53A, SLC4A1AP, ABR, NRG4, FBXO22-AS1, FBXO22, ZNF732, IFNW1, IFNA4, IFNA7, IFNA21, POMC, MIR4313, CIMAP1C, DNM1P35, IFNA14, IFNA17, LINC00051, MIR4472-1, LINC00486, PRR30, PREB, ABHD1, CGREF1,
TCF23, ZC3H3, TRIM54, MPV17, SLC30A3, UCN, DNAJC5G, GTF3C2, CIB4, CIMIP2C, OST4, KCNK3, SLC5A6, DENND3, TSNARE1, AGBL5, TMEM214, MAPRE3, DTNB, SMYD4, LOC91450, SH2D7, NELFA, GFUS, MIR943,
SCARNA22, NICOL1, STK32B, ZNF623, CHRAC1, RGS12, MGC12916, MIR31, SPATA31H1, ZNF512, CDRT15, NAPRT, MAFA, RHPN1-AS1, EEF1D, RHPN1, PITPNA-AS1, IDH3A, SLC45A4, MROH6, PITPNA, ELAVL2, CIB2, LOC645752, BABAM2,
ATRAID, IFNE, POLN, IFNA1, SNX17, IFNA5, IFNB1, KLHL9, IFNA6, INPP5K, LINC01098, MIR4731, LINC00954, TTC32, IFNA2, IFNA13, IFNA16, NRBP2, PUF60, MIR937, SCRIB, IFNA8, EMILIN1, KHK, KCNK9,
KIF3C, OTOF, IFNA22P, ASXL2, TBC1D2B, MIR31HG, TRAPPC9, HS3ST3B1, COX10, NSD2, KRTCAP3, FNDC4, NRBP1, GCKR, IFT172, ZNF696, ZFP41, GLI4, LOC100129917, AGO2, APOB, TMEM266, DPYSL5, CAD, ZNF513,
FTH1P3, PPM1G, SPMAP2, MIR4664, SACK1H, SNORD92, IQANK1, CENPO, PTRHD1, HACD4, IFNA10, TOP1MT, EPPK1

Low copy number (2224):
LPCAT2 EXT1 SIAH1 LONP2 FAF1 LOC100507577 SHCBP1 CAPNS2 N4BP1 SLC6A2 TMEM229B ABCC12 ABCC11 ANKRD26P1 WWOX DUSP15 DEFB115 DEFB119 DEFB122 DEFB123 DEFB121 DEFB116 LINC00028 REM1 DEFB124
MCTS2 HM13-AS1 FOXS1 ID1 MIR3193 MYLK2 COX4I2 HM13 TPX2 BCL2L1 DMRTA2 KANK4 MMP2 MIR3680-1 MIR3680-2 TSPAN7 MYL6 MYL6B XKR7 CCM2L HCK C20orf203 CCDC40 CBX4 EIF4A3
LOC100294362 BAIAP2-DT CHMP6 TTLL9 PDRG1 FAAP100 LINC00482 TMEM105 MIR4740 MIR3186 NPLOC4 TSPAN10 PDE6G OXLD1 CCDC137 GAA BAHCC1 PPP3CB DEFB118 ARHGAP15 SMARCC2 ST6GALNAC2 ST6GALNAC1 MIR636 JMJD6
METTL23 SRSF2 PLAGL2 TSPYL3 POFUT1 TM9SF4 KIF3B ASXL1 LOC149950 RHBDF2 SNORD1A SNORD1B SNORD1C SNHG16 MIR196A1 HOXB9 HOXB13 PRAC2 PRAC1 MIR3185 MIR548O2 CBX8 CARD14 MIR4739 ENPP7
SGSH NDUFAF8 TEPSIN ENDOV MIR4730 ACTG1 FSCN2 ARL16 UTP23 RAD21-AS1 MIR3610 RAD21 LYG2 C2orf15 LIPT1 LYG1 CNGA3 MGAT4A VWA3B UNC50 COA5 TXNDC9 COX5B MIR338 MIR1250
MIR657 MIR3065 FAHD2CP GPAT2 CHST10 PDCL3 ARID5A KANSL3 NEURL3 FER1L5 LMAN2L ANKRD39 ANKRD23 CNNM3 CNNM4 ADRA2B MIR3127 ITPRIPL1 SNRNP200 ASTL CIAO1 TMEM127 STARD7-AS1 STARD7 DUSP2
DSTYK BCL2L11 UBALD2 PRPSAP1 RNF157-AS1 SPHK1 FOXJ1 AANAT GALR2 EVPL ZACN CDK3 PRCD CYGB LLGL2 MIR3678 TMEM94 TSEN54 CASKIN2 DNAI2 GPR142 BTBD17 GPRC5C CD300A INPP4A
SNF8 UBE2Z ATP5MC1 GIP CALCOCO2 TRIM65 MRPL38 TRIM47 IL18RAP MIR4772 IL33R IL18R1 RNF149 MIR5696 TBC1D8 RPL31 SNORD89 CNOT11 UAP1 CBX2 ENGASE SLC26A11 CEP131 NPTX1 HGS
MRPL12 SLC25A10 PPP1R27 GCGR P4HB MCRIP1 MYADML2 PCYT2 NPB ANAPC11 MAFG ALYREF SIRT7 ARHGDIA PYCR1 MAFG-AS1 NOTUM MIR4471 AARD RNF213 PABPC1 POP1 SNX31 ERICH5 NUDT17
REV1 PIAS3 EIF5B POLR3C TSGA10 MITD1 MRPL30 ACTR1B PCAT1 NMS LONRF2 FAM178B NCAPH SEMA4C POU5F1B CHM ACOXL MXRA7 UBE2O RNF157 TEN1-CDK3 DSCC1 SMIM5 RECQL5 ERLN
MTBP RPL38 MGC16275 FAM91A1 H3-3B UNC13D KIF19 SOX9 KCNJ2-AS1 ABI3 GNGT2 IGF2BP1 IL1R2 TTLL6 LRATD2 RFX8 SLC9A2 TMEM182 SLC67A2 SNHG20 SCARNA16 ACOX1 TEN1 IL36R PVALEF
KLHL38 YWHAZ ZNF706 NACA4P SLEAR AZIN1 MIR548A3 ATP6V1C1 MIR5680 RRM2B UBR5 KLF10 RNF19A MTDH ENY2 EBAG9 TRHR NUDCD1 ASPSCR1 STRA13 COX6C ANKRD46 FBXO43 RPL30 SNORA72
POLR2K RIDA RNF115 ANKRD35 KCNJ16 EIF3H ZAP70 BIRC5 TMEM235 SOCS3 C1QTNF1-AS1 C1QTNF1 IL40 C2orf92 TK1 AFMID USP36 CEP295NL SYNGR2 LGALS3BP TIMP2 CANT1 COL14A1 MAP2K6 TNRC6C
TMC6 TMC8 FLJ45079 EXOC7 SRP68 MRC2 MIR4661 SLC26A7 TMEM74 PIP4P2 OSR2 QRICH2 NOL4L TMEM70 ELOC FLJ39080 MIR2052 TAF2 FADS3 GRB2 LAPTM4B SAP30BP MARCHF10 STAU2-AS1 MRPL13
UNK MIR4738 WBP2 MED30 KCNJ2 B4GALNT2 IL1R1 RPL7 RDH10 LOC100130301 TRIB1 LINC00964 ZNF572 SQLE VCF1 SSTR2 COG1 CPSF4L WASHC5 LOC400620 SLC38A10 GDAP1 UBE2W KCNS2 PKHD1L1
DCXR GPS1 DUS1L RAC3 LRRC45 TSPYL5 RBM12B-AS1 RBM12B TMEM67 MTERF3 SPAG1 ZFHX4-AS1 DCSTAMP ABRA SLC30A8 LRRC69 MIR4316 CRACDL TMEM65 LOC100507351 RNF139 NDUFB9 TATDN1 TYW2 MFSD11
CIBAR1 TEX19 UTS2R CD7 TBC1D3P2 EFCAB3 METTL2A TLK2 NECAB1 OTUD6B PI15 LY96 MIR5681A MIR5681B LINC00511 DEPTOR TTYH2 ANXA13 GALK1 RMDN1 ATP6V0D2 SAMD12-AS1 FER1L6-AS1 PDP1 MIR378D2
MAP4K4 C8orf88 LINC00861 KCNV1 TERF1 E2F5 RBIS CA1 CA13 CA3 CA2 MTNAP1 RIPK2 DDR2 CCN3 CALB1 PPARD CDC42EP4 NIPAL2 LOC100500773 GEM CFAP418 PLEKHF2 MIR3151 BAALC-AS2
DCAF13 ODF1 PEX2 LRRCC1 HEY1 RFNG FASN UQCRB MIR875 MIR599 LRP12 IL7 CPNE3 PSKH2 TMEM131 ALG1L2 DCAF4L2 LINC02906 ZBTB10 HNF4G SECTM1 SLC16A3 CSNK1D ZC3H15 FABP5
PMP2 IL1RN FABP12 FABP4 FABP9 INTS2 TMEM64 EMC2 SYBU MYO15B COLEC10 MED13 ENPP2 ITGB4 WWP1 MIR663B SLC9A4 DECR1 NPAS2 MIR5708 ECRG4 MIR548AO FLJ46284 TM2D1 MIR4711
NBN OSGIN2 CYP2J2 PKIA NSMCE2 FSBP NDUFAF6 TP53INP1 INTS8 CCNE2 BAALC-AS1 SNX16 SLC10A5 ZFAND1 IMPA1 SLC25A32 RGS22 STMN2 CCDC74B MED15P9 MATN2 ZC2HC1A LINC00536 PRKAA2 PGS1
